Ixodes sinensis: curated Gene Ontology annotations
Source: UniProt-GOA
Evidence codes: IDA direct assay

defense response to Gram-negative bacterium (biological process, GO:0050829)
- Q2LKX9 (Ixosin): involved in, IDA PMID:16087274
- A7UDM9 (Ixosin-B): involved in, IDA PMID:18295522

defense response to Gram-positive bacterium (biological process, GO:0050830)
- Q2LKX9: involved in, IDA PMID:16087274
- A7UDM9: involved in, IDA PMID:18295522

defense response to fungus (biological process, GO:0050832)
- A7UDM9: involved in, IDA PMID:18295522
